peptidyl-serine phosphorylation
Sus scrofa, Gene Ontology annotations

The phosphorylation of peptidyl-serine to form peptidyl-O-phospho-L-serine.

Identifier: GO:0018105
Parent terms: is a protein phosphorylation
Aspect: biological process
Evidence codes: IDA direct assay; ISS sequence or structural similarity

Genes annotated directly (2):
- FOXO1 (forkhead box O1): involved in, IDA PMID:24280217
- PCK1 (phosphoenolpyruvate carboxykinase 1): involved in, ISS
